signal transduction in response to DNA damage
Arabidopsis thaliana, Gene Ontology annotations

A cascade of processes induced by the detection of DNA damage within a cell.

Identifier: GO:0042770
Synonyms: DNA damage response, signal transduction; response to DNA damage stimulus by intracellular signaling cascade
Parent terms: is a DNA damage response; is a intracellular signal transduction
Child terms with annotated genes: DNA damage checkpoint signaling (16)
Aspect: biological process
Evidence codes: IMP mutant phenotype

Genes annotated directly (1):
- ATE2F2 (winged-helix DNA-binding transcription factor family protein): acts upstream of or within, IMP PMID:30427087

Further genes annotated to more specific terms (16):
AT1G52530 AT1G77620 AT4G14970 AT4G17760 AT5G39770 AT5G52950 ATR ATRAD17 EME1A EME1B FBL17 MRE11 MUS81 NBS1 RAD9 SOG1
